# NONHSAG027588

Organism: Homo sapiens
Source: miEAA, NPInter precursor

microRNAs (2):
- hsa-mir-122
- hsa-mir-206
